# positive regulation of hematopoietic progenitor cell differentiation

Organism: Sus scrofa
Source: Gene Ontology annotations
Aspect: biological process
Evidence codes: IEA electronic annotation

Any process that activates or increases the frequency, rate or extent of hematopoietic progenitor cell differentiation.

Genes annotated directly (1):
- FOXC1 (forkhead box C1): involved in, IEA

Further genes annotated to more specific terms (2):
- ZNHIT1 (zinc finger HIT-type containing 1)
- ZBTB1 (zinc finger and BTB domain containing 1)

Identifier: GO:1901534
Synonyms: activation of haematopoietic progenitor cell differentiation; activation of haemopoietic progenitor cell differentiation; positive regulation of haematopoietic progenitor cell differentiation; positive regulation of haemopoietic progenitor cell differentiation; positive regulation of hemopoietic progenitor cell differentiation; up regulation of haematopoietic progenitor cell differentiation
Parent terms: is a positive regulation of cell differentiation; is a regulation of hematopoietic progenitor cell differentiation
Regulates: positively regulates hematopoietic progenitor cell differentiation
Child terms with annotated genes: positive regulation of hematopoietic stem cell differentiation (1); positive regulation of lymphoid progenitor cell differentiation (2)
